Organism: Caenorhabditis elegans
Source: WormBase anatomy annotations
Further genes annotated only to more specific terms: 6688

Genes expressed here (4):
- lin-23 (F-box domain-containing protein;F-box/WD repeat-containing protein lin-23): WBPaper00035573
- sem-2 (Transcription factor sem-2): partial, WBPaper00047042
- madd-4 (Protein madd-4): WBPaper00040335
- nsy-4 (Clc-like protein): WBPaper00028384

Structure: blast cell
precursor cell destined to divide some time after hatching.
Identifier: WBbt:0006783
Parent terms: is a Cell
Child terms with annotated genes: B cell (975); M cell (310); K cell (838); Y cell (943); W cell (305); F cell (809); U cell (809); ventral uterine precursor (15); dorsal uterine precursor (5); ray precursor cell (8); vulval precursor cell (142); uterine pi cell (6); uterine rho cell (1); somatic gonad precursor (3069); ventral cord blast cell (388); vas deferens precursor (1); sex myoblast (15); tail precursor cell (323); neuroblast (33); H cell (28); V cell (48); Q cell (3076); G cell (316)
